Organism: Rattus norvegicus
Source: Rat Genome Database, Mammalian Phenotype annotations

Genes whose perturbation gives this phenotype (1):
- Gja8 (gap junction protein, alpha 8): PMID:27871290

Phenotype: decreased circulating glutathione level
reduction in the amount per unit of blood of glutathione, a tripeptide compound consisting of glutamic acid attached via its side chain to the N-terminus of cysteinylglycine
Identifier: MP:0014532
Synonyms: reduced circulating glutathione level
Parent terms: is a decreased glutathione level; is a abnormal circulating glutathione level
